# serine-type endopeptidase activity

Organism: Xenopus laevis
Source: Gene Ontology annotations
Aspect: molecular function
Evidence codes: IEA electronic annotation; ISS sequence or structural similarity

Catalysis of the hydrolysis of internal, alpha-peptide bonds in a polypeptide chain by a catalytic mechanism that involves a catalytic triad consisting of a serine nucleophile that is activated by a proton relay involving an acidic residue (e.g. aspartate or glutamate) and a basic residue (usually histidine).

Genes annotated directly (1):
- furin.S (furin, paired basic amino acid cleaving enzyme S homeolog): enables, IEA; ISS

Genes annotated directly: enables, IEA (137):
apeh.L c1r.L c1s.L c2.L cela1.2.L cela1.4.L cela1.5.L cela1.L cela1.S cela2al.L cela3a.S cela3b.L cfb.L cfb.S cfd.L cfi.L cfi.S clpp.L clpp.S corin.L corin.S ctrb1.L ctrb2.L ctrc.L ctrl.L
dpp4.S eml5.L f10.L f12.L f2.L f2.S f7.S f9.L f9.S fap.L furin.L gzma.L gzma.S gzmak.L gzmh.S habp2.L hgf.S hgfac.L hgfac.S htra1.L htra1.S htra2.S htra3.L htra3.S htra4.L
immp1l.L immp1l.S immp2l.L klk1.L klkb1.L lonp1.L lonp2.L masp1.S masp2.S mbtps1.L MGC130869.L mst1.L mst1.S ovch1.L ovch2.S parl.L pcsk1.S pcsk2.L pcsk2.S pcsk4.L pcsk5.L pcsk5.S pcsk6.L pcsk6.S pcsk7.L
pcsk7.S pcsk9.L pcsk9.S plat.L prep.L prep.S prepl.L proc.S proz.L prss1.2.S prss1.L prss12.L prss2.L prss23.S prss3.S prss35.L prss35.S prss57l.L prss8.S prss8l.4.S prss8l.5.S prtn3.L prtn3.S rhbdd1.L rhbdd2.L
rhbdd2.S rhbdd3.L rhbdf1.S rhbdf2.L rhbdf2.S rhbdl1.L rhbdl1.S rhbdl2.L sec11a.L sec11a.S sec11c.L sec11c.S st14.L st14.S tmprss12.L tmprss13.L tmprss13.S tmprss15.L tmprss2.3.L tmprss2.L tmprss2.S tmprss3.L tmprss4.L tmprss4.S tmprss5.L
tmprss9.L tmprss9.S tpp1.L tpp2.L tpp2.S tpsg1.S tysnd1.L XB5892359.L XB5962685.L XB987369.L xepsin.L xepsin.S

Identifier: GO:0004252
Parent terms: is a endopeptidase activity; is a serine-type peptidase activity
